Organism: Rattus norvegicus
Source: Gene Ontology annotations
Aspect: molecular function
Evidence codes: IBA biological aspect of ancestor; IDA direct assay; IEA electronic annotation; IMP mutant phenotype; ISO sequence orthology; ISS sequence or structural similarity

Genes annotated directly (21):
- Abca1 (ATP binding cassette subfamily A member 1): enables, IEA; ISO
- Bloc1s3 (biogenesis of lysosomal organelles complex-1, subunit 3): enables, ISO
- ENSRNOG00000064831: enables, IEA
- Pex13 (peroxisomal biogenesis factor 13): enables, ISS; IEA; ISO
- Pex14 (peroxisomal biogenesis factor 14): enables, ISS; IEA; ISO
- Sec61a1 (SEC61 translocon subunit alpha 1): enables, IBA
- Sec61a2 (SEC61 translocon subunit alpha 2): enables, IBA
- Sec61g (Sec61 translocon subunit gamma): enables, IEA; IBA; ISO
- Sec61gl2 (Sec61 translocon subunit gamma like 2): enables, IEA; IBA
- Sec61gl4 (SEC61 translocon subunit gamma like 4): enables, IEA; IBA
- Sec61gl5 (SEC61 translocon subunit gamma like 5): enables, IEA
- Timm17a (translocase of inner mitochondrial membrane 17A): contributes to, IBA | enables, IEA
- Timm17b (translocase of inner mitochondrial membrane 17b): contributes to, IBA
- Timm22 (translocase of inner mitochondrial membrane 22): enables, IBA
- Timm23 (translocase of inner mitochondrial membrane 23): enables, IEA; IBA; ISO
- Tmed10: enables, ISS; ISO
- Tomm20 (translocase of outer mitochondrial membrane 20): enables, IDA PMID:16511083; IEA; ISO
- Tomm22 (translocase of outer mitochondrial membrane 22): enables, IMP PMID:18687331
- Tomm40 (translocase of outer mitochondrial membrane 40): enables, IMP PMID:18687331; IEA; IBA
- Tomm40l (translocase of outer mitochondrial membrane 40 like): enables, IDA PMID:17437969; IEA; IBA
- Tomm70 (translocase of outer mitochondrial membrane 70): contributes to, IBA

GO term: transmembrane protein transporter activity
Enables the transfer of a protein from one side of a membrane to the other.
Identifier: GO:0008320
Synonyms: protein transmembrane transporter activity
Parent terms: is a macromolecule transmembrane transporter activity; is a protein transporter activity
